utilization of nitrogen source: decreased (serine)
Saccharomyces cerevisiae S288C, Saccharomyces Genome Database phenotype annotations

Parent terms: is a utilization of nitrogen source: decreased

Genes whose perturbation gives this phenotype (1):
- SHR3 (Shr3p): unspecified, classical genetics PMID:5541525
